GO term: positive regulation of lateral root development
Species: Arabidopsis thaliana
Database: Gene Ontology annotations
Description: Any process that activates or increases the frequency, rate or extent of lateral root development.
Identifier: GO:1901333
Synonyms: up regulation of lateral root development; up-regulation of lateral root development; upregulation of lateral root development
Parent terms: is a positive regulation of post-embryonic development; is a regulation of lateral root development
Regulates: positively regulates lateral root development
Aspect: biological process
Evidence codes: IEA electronic annotation; IMP mutant phenotype

Genes annotated directly (7):
- FLP (Duplicated homeodomain-like superfamily protein): involved in, IMP PMID:26578065; IEA
- MYB100 (myb domain protein 100): involved in, IEA
- MYB22 (myb domain protein 22): involved in, IEA
- MYB88 (myb domain protein 88): involved in, IMP PMID:26578065; IEA
- REF6 (relative of early flowering 6): acts upstream of or within positive effect, IMP PMID:30267471
- SHW1 (short hypocotyl in white light1): involved in, IMP PMID:18375596
- XIP1 (Leucine-rich repeat transmembrane protein kinase family protein): involved in, IMP PMID:27296247
